protein dephosphorylation
Nakaseomyces glabratus CBS 138, Gene Ontology annotations

The process of removing one or more phosphoric residues from a protein.

Identifier: GO:0006470
Synonyms: protein amino acid dephosphorylation
Parent terms: is a dephosphorylation; is a protein modification process
Aspect: biological process
Evidence codes: IEA electronic annotation

Genes annotated directly: acts upstream of or within, IEA (13):
- CAGL0A04301g
- CAGL0B03377g
- CAGL0C04499g
- CAGL0C05423g
- CAGL0E00649g
- CAGL0F05973g
- CAGL0F06809g
- CAGL0G01320g
- CAGL0I05038g
- CAGL0I09064g
- CAGL0J03256g
- CAGL0J08657g
- CAGL0L02827g
